Organism: Homo sapiens
Source: Enrichr library UK Biobank GWAS v1
Set type: genes mapped to variants associated with a trait
Resource: https://www.ukbiobank.ac.uk/tag/gwas/

Genes (15):
TMEM132B, ALCAM, GC, FOXP1, PIK3C3, GPR158, HEPH, NAALADL2, SCIN, MYO3B, RPS6KA5, AFF3, SOX2, SUCLG2, NEUROG1

Gene set: Workplace rarely/never full of chemical or other fumes 22610 0
